Relations of Homo sapiens C1QTNF1 in curated interaction databases, through Pathway Commons

C1QTNF1 interacts with AFDN (BioGRID) [PMID 33961781]; ARMC8 (BioGRID) [PMID 33961781]; AVPR2 (BioGRID/HPRD) [PMID 12409230]; C14orf119 (IntAct/BioGRID) [PMID 32296183]; C1QTNF6 (IntAct/BioGRID) [PMID 32296183, 33961781]; CACNA1A (IntAct/BioGRID) [PMID 21078624]; COL12A1 (BioGRID) [PMID 33961781]; COL14A1 (BioGRID) [PMID 33961781]; COL18A1 (BioGRID) [PMID 33961781]; COL21A1 (BioGRID) [PMID 33961781]; COL2A1 (BioGRID) [PMID 33961781]; COL3A1 (BioGRID) [PMID 33961781]; COL4A1 (BioGRID) [PMID 33961781]; COL4A2 (BioGRID) [PMID 33961781]; COL4A6 (BioGRID) [PMID 33961781]; COL5A1 (BioGRID) [PMID 33961781]; COL6A1 (BioGRID) [PMID 33961781]; COL6A2 (BioGRID) [PMID 33961781]; COLEC12 (BioGRID) [PMID 33961781]; COLGALT1 (BioGRID) [PMID 33961781]; COLGALT2 (BioGRID) [PMID 33961781]; EML4 (BioGRID) [PMID 33961781]; FBXO11 (BioGRID) [PMID 33961781]; FERMT1 (BioGRID) [PMID 33961781]; FN1 (BioGRID) [PMID 33961781].
C1QTNF1 interacts with KIF7 (BioGRID) [PMID 33961781]; KLHDC10 (BioGRID) [PMID 33961781]; LMNA (BioGRID) [PMID 24623722]; LNX1 (IntAct/BioGRID) [PMID 25416956, 32296183]; PLOD1 (BioGRID) [PMID 33961781]; PLOD2 (BioGRID) [PMID 33961781]; PLOD3 (BioGRID) [PMID 33961781]; PNN (BioGRID) [PMID 33961781]; POTEI (BioGRID) [PMID 33961781]; PRPF31 (IntAct/BioGRID) [PMID 25416956, 25910212, 32296183]; SCARA3 (BioGRID) [PMID 33961781]; SGTA (IntAct/BioGRID/HPRD) [PMID 16189514, 25416956]; SQSTM1 (BioGRID) [PMID 33961781]; TGM1 (IntAct/BioGRID) [PMID 32296183]; UBL5 (IntAct/BioGRID) [PMID 32296183]; UBQLN4 (IntAct/BioGRID/HPRD) [PMID 16713569]; VHL (BioGRID) [PMID 33961781]; ZMYM2 (BioGRID) [PMID 33961781]; ZMYM4 (BioGRID) [PMID 33961781]; ZMYM6 (BioGRID) [PMID 33961781]; ZNF75A (BioGRID) [PMID 33961781].